Organism: Macaca mulatta
Source: Gene Ontology annotations
Aspect: biological process
Evidence codes: IEA electronic annotation

Genes annotated directly (2):
- CDK9 (cyclin dependent kinase 9): involved in, IEA
- VRK1 (VRK serine/threonine kinase 1): involved in, IEA

GO term: positive regulation of protein localization to chromatin
Any process that activates or increases the frequency, rate or extent of protein localization to chromatin.
Identifier: GO:0120187
Synonyms: positive regulation of protein localisation to chromatin
Parent terms: is a positive regulation of protein localization; is a regulation of protein localization to chromatin
Regulates: positively regulates protein localization to chromatin
